# ULK1

Organism: Mus musculus
Source: miEAA, miRTarBase mature

microRNAs (2):
mmu-miR-20a-5p mmu-miR-106b-5p
